GO term: odontoblast differentiation
Species: Bos taurus
Database: Gene Ontology annotations
Description: The process in which a relatively unspecialized cell of neural crest origin acquires the specialized features of an odontoblast, a cell on the outer surface of the dental pulp whose biological function is the creation of dentin.
Identifier: GO:0071895
Parent terms: is a neuroepithelial cell differentiation
Aspect: biological process
Evidence codes: IBA biological aspect of ancestor; IEA electronic annotation; ISS sequence or structural similarity

Genes annotated directly (3):
- DSPP (dentin sialophosphoprotein): involved in, IBA
- SMAD2 (SMAD family member 2): involved in, IEA; ISS
- TGFB1 (transforming growth factor beta 1): involved in, IEA; ISS
